# dacryocystitis

Organism: Rattus norvegicus
Source: Alliance of Genome Resources disease annotations
Evidence codes: IEA electronic annotation

An acute inflammation of lacrimal passage that is characterized by inflammation of the lacrimal sac, has symptom conjunctivitis and has symptom purulent discharge.

Associated genes (1):
- Il1rn (interleukin 1 receptor antagonist): implicated via orthology, IEA based on IL1RN (Hsa)

Identifier: DOID:9938
Synonyms: dacryocystitides
Parent terms: is a lacrimal apparatus disease; is a acute inflammation of lacrimal passage
